# Cer1

Organism: Mus musculus
Source: miEAA, miRTarBase mature

microRNAs (8):
- mmu-miR-466p-5p
- mmu-miR-466e-5p
- mmu-miR-466d-5p
- mmu-miR-466i-5p
- mmu-miR-1187
- mmu-miR-466l-5p
- mmu-miR-466a-5p
- mmu-miR-466k
